Relations of Homo sapiens KDM5A in curated interaction databases, through Pathway Commons

KDM5A interacts with ADAMTS6 (BIND) [PMID 15949438]; AFG1L (BIND) [PMID 15949438]; AKAP12 (BIND) [PMID 15949438]; ALDH8A1 (BIND) [PMID 15949438]; APC (BIND) [PMID 15949438]; ARHGEF19 (BIND) [PMID 15949438]; ATP1B1 (BIND) [PMID 15949438]; BECN1 (IntAct) [PMID 22028648]; BGLAP (BIND) [PMID 15949438]; BLTP1 (IntAct) [PMID 24981860]; BNIP1 (BIND) [PMID 15949438]; BRD2 (BIND) [PMID 15949438]; BRD8 (BIND/BioGRID) [PMID 15949438, 24981860]; BRINP2 (BIND) [PMID 15949438]; C1QTNF2 (BIND) [PMID 15949438]; C1orf35 (BIND) [PMID 15949438]; CAGE1 (BIND) [PMID 15949438]; CAMK2A (BIND) [PMID 15949438]; CCN2 (BIND) [PMID 15949438]; CCNB1 (BIND) [PMID 15949438]; CCNO (BIND) [PMID 15949438]; CCT6A (IntAct/BioGRID) [PMID 23414517]; CDC20 (BIND) [PMID 15949438]; CDK7 (BIND) [PMID 15949438]; CDKN1A (BIND) [PMID 15949438].
KDM5A interacts with CGAS (BIND) [PMID 15949438]; CHCHD2 (IntAct/BioGRID) [PMID 24981860]; CITED2 (BIND) [PMID 15949438]; CNR1 (BIND) [PMID 15949438]; COP1 (BIND) [PMID 15949438]; CSF2 (BIND) [PMID 15949438]; CSRP1 (BIND) [PMID 15949438]; CYP4A11 (BIND) [PMID 15949438]; DNALI1 (BIND) [PMID 15949438]; DSCR9 (IntAct) [PMID 35914814]; DUSP1 (BIND) [PMID 15949438]; E2F1 (BIND) [PMID 12808131]; E2F2 (BIND) [PMID 15949438]; EBNA1BP2 (BIND) [PMID 15949438]; EED (BioGRID) [PMID 18483221]; EEF1A1 (BIND) [PMID 15949438]; EGR1 (BIND) [PMID 15949438]; ELF2 (IntAct/BioGRID) [PMID 35140242]; EMSY (IntAct/BioGRID) [PMID 24981860, 26841866]; ERCC8 (BIND) [PMID 15949438]; ESR1 (BIND/IntAct/BioGRID/HPRD) [PMID 11358960, 31527615]; ESR2 (BioGRID) [PMID 29509190]; EZH2 (BioGRID) [PMID 18483221]; EZR (BIND) [PMID 15949438]; FAAH (BIND) [PMID 15949438].
KDM5A interacts with FANCD2 (BioGRID) [PMID 31180492]; FASLG (BIND) [PMID 15949438]; FGF1 (BIND) [PMID 15949438]; FGFR4 (BIND) [PMID 15949438]; FOXD1 (BIND) [PMID 15949438]; FOXK2 (IntAct/BioGRID) [PMID 25609649]; FOXO3 (BIND) [PMID 15949438]; FOXP4 (BIND) [PMID 15949438]; FST (BIND) [PMID 15949438]; GALNT10 (BIND) [PMID 15949438]; GATAD1 (IntAct/BioGRID) [PMID 20850016, 24981860, 26496610, 26841866, 33961781, 35271311]; GJA1 (BIND) [PMID 15949438]; GLRX (BIND) [PMID 15949438]; H2AC20 (BIND) [PMID 15949438]; H2AC25 (BIND) [PMID 15949438]; H2AC6 (BIND) [PMID 15949438]; H2BC11 (BIND) [PMID 15949438]; H2BC13 (BIND) [PMID 15949438]; H3-3A (BioGRID) [PMID 36089195]; H3-3B (BioGRID) [PMID 36089195]; H3-4 (BioGRID) [PMID 20850016]; H3C1 (BioGRID) [PMID 36089195]; H3C10 (BioGRID) [PMID 36089195]; H3C11 (BioGRID) [PMID 36089195]; H3C12 (BioGRID) [PMID 36089195].
KDM5A interacts with H3C13 (BioGRID) [PMID 17320161]; H3C14 (BioGRID) [PMID 17320161]; H3C15 (BioGRID) [PMID 17320161]; H3C2 (BioGRID) [PMID 36089195]; H3C3 (BioGRID) [PMID 36089195]; H3C4 (BioGRID) [PMID 36089195]; H3C6 (BioGRID) [PMID 36089195]; H3C7 (BioGRID) [PMID 36089195]; H3C8 (BioGRID) [PMID 36089195]; H4C1 (BioGRID) [PMID 30804502]; H4C11 (BioGRID) [PMID 30804502]; H4C12 (BioGRID) [PMID 30804502]; H4C13 (BioGRID) [PMID 30804502]; H4C14 (BioGRID) [PMID 30804502]; H4C15 (BioGRID) [PMID 30804502]; H4C16 (BioGRID) [PMID 30804502]; H4C2 (BioGRID) [PMID 30804502]; H4C3 (BioGRID) [PMID 30804502]; H4C4 (BioGRID) [PMID 30804502]; H4C5 (BioGRID) [PMID 30804502]; H4C6 (BioGRID) [PMID 30804502]; H4C8 (BioGRID) [PMID 30804502]; H4C9 (BioGRID) [PMID 30804502]; HAVCR1 (BIND) [PMID 15949438]; HDAC1 (IntAct/DIP/BioGRID) [PMID 22615382, 23752268, 26496610, 28514442, 33961781].
KDM5A interacts with HDAC2 (IntAct/BioGRID) [PMID 17573780, 24981860]; HDAC3 (BIND) [PMID 15949438]; HLA-A (BIND) [PMID 15949438]; HNRNPCL2 (BioGRID) [PMID 33961781]; HSD17B7 (BIND) [PMID 15949438]; HSPA5 (BioGRID) [PMID 33961781]; IL3 (BIND) [PMID 15949438]; IL4 (BIND) [PMID 15949438]; IL5 (BIND) [PMID 15949438]; IL9 (BIND) [PMID 15949438]; IRF1 (BIND) [PMID 15949438]; ITGB3BP (BIND) [PMID 15949438]; ITPR3 (BIND) [PMID 15949438]; JUN (BIND) [PMID 15949438]; KCNAB2 (BIND) [PMID 15949438]; KLF12 (IntAct/BioGRID) [PMID 35140242]; KLHL13 (BioGRID) [PMID 33961781]; KLHL22 (BioGRID) [PMID 33961781]; KLHL26 (BioGRID) [PMID 33961781]; KLHL8 (BioGRID) [PMID 33961781]; KLHL9 (BioGRID) [PMID 33961781]; LAMA4 (BIND) [PMID 15949438]; LARP7 (BioGRID) [PMID 29845934]; LGALS8 (BIND) [PMID 15949438]; LHX4 (BIND) [PMID 15949438].
KDM5A interacts with LIN28A (IntAct) [PMID 34816099]; LMO2 (BioGRID/HPRD) [PMID 9129143]; MAN1A2 (BIND) [PMID 15949438]; MANBA (BioGRID) [PMID 33961781]; MAP3K1 (BIND) [PMID 15949438]; MAP3K7 (BIND) [PMID 15949438]; MAX (BIND) [PMID 12808131]; MCL1 (BIND) [PMID 15949438]; MDFI (BIND) [PMID 15949438]; ME1 (BIND) [PMID 15949438]; MIPEP (BioGRID) [PMID 33961781]; MORF4L1 (IntAct/BioGRID) [PMID 17573780, 24981860, 26186194, 28514442, 33961781]; MORF4L2 (IntAct/BioGRID) [PMID 17573780, 24981860]; MRGBP (BioGRID) [PMID 24981860]; MSX2 (BIND) [PMID 15949438]; MTO1 (BIND) [PMID 15949438]; MXD1 (BioGRID) [PMID 19762557]; MYC (BIND) [PMID 12808131]; MYCBP (IntAct/BioGRID) [PMID 24981860]; NPM1 (BIND/BioGRID) [PMID 11358960, 15949438]; NR2C2 (BioGRID) [PMID 30463901]; NR3C1 (BIND/BioGRID/HPRD) [PMID 11358960]; NR5A2 (BIND) [PMID 15949438]; NUP43 (BioGRID) [PMID 37689310]; OSTM1 (BIND) [PMID 15949438].
KDM5A interacts with P4HA2 (BIND) [PMID 15949438]; PALB2 (BioGRID) [PMID 24981860]; PARP1 (BIND) [PMID 15949438]; PCDHGA7 (BIND) [PMID 15949438]; PDE10A (BIND) [PMID 15949438]; PDLIM4 (BIND) [PMID 15949438]; PDS5A (BioGRID) [PMID 31010829]; PEX19 (BIND) [PMID 15949438]; PHF12 (IntAct/BioGRID) [PMID 24981860, 26496610, 26841866]; PI4KB (BIND) [PMID 15949438]; PINK1 (BIND) [PMID 15949438]; PIP5K1A (BIND) [PMID 15949438]; PLPP3 (BIND) [PMID 15949438]; PML (BioGRID) [PMID 11358960]; POGZ (BIND) [PMID 15949438]; POU4F3 (BIND) [PMID 15949438]; PPP1CC (BioGRID) [PMID 30344098]; PRICKLE4 (BIND) [PMID 15949438]; PSEN2 (BIND) [PMID 15949438]; PSMB4 (BIND) [PMID 15949438]; PSMD4 (BIND) [PMID 15949438]; PTGS2 (BIND) [PMID 15949438]; RAD50 (BIND) [PMID 15949438]; RAD54L (BIND) [PMID 15949438]; RAF1 (BioGRID) [PMID 36244648].
KDM5A interacts with RARA (BIND/BioGRID/HPRD) [PMID 11358960]; RB1 (BIND/IntAct/DIP/BioGRID/HPRD) [PMID 7935440, 8414517, 11358960, 15949438, 22615382]; RBBP4 (IntAct/BioGRID) [PMID 24981860, 33961781]; RBBP7 (IntAct/BioGRID) [PMID 24981860, 26186194, 28514442, 33961781]; RBL1 (BioGRID/HPRD) [PMID 7935440]; RBPJ (BioGRID) [PMID 20231316]; RFX5 (BIND) [PMID 15949438]; RGS4 (BIND) [PMID 15949438]; RHOBTB3 (BIND) [PMID 15949438]; RIOK1 (BIND) [PMID 15949438]; RNGTT (BIND) [PMID 15949438]; RPL39 (BIND) [PMID 15949438]; S100A4 (BIND) [PMID 15949438]; SAMD13 (BIND) [PMID 15949438]; SEC63 (BIND) [PMID 15949438]; SELENBP1 (BIND) [PMID 15949438]; SGK1 (BIND) [PMID 15949438]; SHC1 (BIND) [PMID 15949438]; SIN3B (IntAct/BioGRID) [PMID 17573780, 24981860, 26496610, 33961781]; SLC22A4 (BIND) [PMID 15949438]; SLC22A5 (BIND) [PMID 15949438]; SLC2A5 (BIND) [PMID 15949438]; SNX27 (BIND) [PMID 15949438]; SNX3 (BIND) [PMID 15949438]; SPRR1A (BIND) [PMID 15949438].
KDM5A interacts with STAU1 (BioGRID) [PMID 36232890]; SUZ12 (BioGRID) [PMID 18483221]; TAF1 (BIND) [PMID 12808131]; TAF7 (BIND) [PMID 15949438]; TBP (BioGRID/HPRD) [PMID 7935440]; TCF7 (BIND) [PMID 15949438]; TFEB (BIND) [PMID 15949438]; TM9SF4 (IntAct/BioGRID) [PMID 26496610]; TNF (BIND) [PMID 15949438]; TNFAIP3 (BIND) [PMID 15949438]; TNFSF18 (BIND) [PMID 15949438]; TP53BP2 (BIND) [PMID 15949438]; TRAF5 (BIND) [PMID 15949438]; TRERF1 (BIND) [PMID 15949438]; TRIM25 (BioGRID) [PMID 29117863]; TRIM58 (BIND) [PMID 15949438]; TRIP13 (BioGRID) [PMID 33961781]; TUBA1B (IntAct/BioGRID) [PMID 24981860]; TUFT1 (BIND) [PMID 15949438]; ULBP3 (BIND) [PMID 15949438]; VDR (BIND/BioGRID/HPRD) [PMID 11358960]; VIRMA (BioGRID) [PMID 29507755]; VPS72 (BIND) [PMID 15949438]; WRNIP1 (BIND) [PMID 15949438]; XPR1 (BIND) [PMID 15949438].
KDM5A interacts with YWHAH (IntAct/BioGRID) [PMID 36931259]; ZMYND8 (IntAct/BioGRID) [PMID 24981860, 25593309, 31753913]; ZNF131 (BioGRID) [PMID 26841866]; ZNF366 (BIND) [PMID 15949438]; ZNF687 (BIND) [PMID 15949438].